Gene set: KIR3DL1
Species: Homo sapiens
Database: Harmonizome dataset Pathway Commons Protein-Protein Interactions
Description: killer cell immunoglobulin-like receptor, three domains, long cytoplasmic tail, 1. Killer cell immunoglobulin-like receptors (KIRs) are transmembrane glycoproteins expressed by natural killer cells and subsets of T cells. The KIR genes are polymorphic and highly homologous and they are found in a cluster on chromosome 19q13.4 within the 1 Mb leukocyte receptor complex (LRC). The gene content of the KIR gene cluster varies among haplotypes, although several "framework" genes are found in all haplotypes (KIR3DL3, KIR3DP1, KIR3DL4, KIR3DL2). The KIR proteins are classified by the number of extracellular immunoglobulin domains (2D or 3D) and by whether they have a long (L) or short (S) cytoplasmic domain. KIR proteins with the long cytoplasmic domain transduce inhibitory signals upon ligand binding via an immune tyrosine-based inhibitory motif (ITIM), while KIR proteins with the short cytoplasmic domain lack the ITIM motif and instead associate with the TYRO protein tyrosine kinase binding protein to transduce activating signals. The ligands for several KIR proteins are subsets of HLA class I molecules; thus, KIR proteins are thought to play an important role in regulation of the immune response. [provided by RefSeq, Jul 2008] (NCBI Entrez Gene Database, 3811)
Link: http://www.ncbi.nlm.nih.gov/gene/3811
Set type: interacting protein
Association: protein-protein associations from low-throughput or high-throughput protein-protein interaction data
Measurement: association by data aggregation

Genes (58):
CALR CLN6 CHAF1B ERGIC3 CTSD DHCR24 RPN1 UGGT1 ITGAL HM13 SDF2 CSNK2A1 PRKCE CSNK1D ATP2A2 PRKCB RHOC GANAB PGRMC1 PRKCA SEH1L SDF2L1 SEL1L ERGIC2 TRBC1
SUN1 RPS6KB1 PDIA3 LMAN2 LDLR CLGN PHB1 TRBV12-3 PRKCG CDK3 RAB5IF LMAN1 PRKCSH ITGB2 OS9 TMEM38B ATP2A3 CHI3L2 HSPH1 HNF1A ATL3 ACBD3 AP1M1 CKAP4 KIR3DL2
SSR4 MESD SEC61A1 NGLY1 RNF5 DNAJB11 ERLEC1 ITM2B
